Organism: Homo sapiens
Source: Harmonizome dataset Pathway Commons Protein-Protein Interactions
Set type: interacting protein
Association: protein-protein associations from low-throughput or high-throughput protein-protein interaction data
Measurement: association by data aggregation

Genes (7):
- SMARCC1 (SWI/SNF related BAF chromatin remodeling complex subunit C1)
- APP (amyloid beta precursor protein)
- PARP2 (poly(ADP-ribose) polymerase 2)
- SMARCA4 (SWI/SNF related BAF chromatin remodeling complex subunit ATPase 4)
- SMARCB1 (SWI/SNF related BAF chromatin remodeling complex subunit B1)
- AKT1 (AKT serine/threonine kinase 1)
- UBC (ubiquitin C)

Set: CDCA7
cell division cycle associated 7. This gene was identified as a c-Myc responsive gene, and behaves as a direct c-Myc target gene. Overexpression of this gene is found to enhance the transformation of lymphoblastoid cells, and it complements a transformation-defective Myc Box II mutant, suggesting its involvement in c-Myc-mediated cell transformation. Two alternatively spliced transcript variants encoding distinct isoforms have been reported. [provided by RefSeq, Jul 2008] (NCBI Entrez Gene Database, 83879)
Link: http://www.ncbi.nlm.nih.gov/gene/83879
